hearing loss, autosomal recessive 121
Homo sapiens, GenCC gene-disease validity submissions

Identifier: MONDO:0957825

Genes (1):
- GPR156 (G protein-coupled receptor 156): moderate (autosomal recessive, Ambry Genetics); strong (autosomal recessive, PanelApp Australia) PMID:36928819
